Organism: Homo sapiens
Source: Gene Ontology annotations
Aspect: biological process
Evidence codes: IEA electronic annotation

Genes annotated directly (1):
- NETO1 (neuropilin and tolloid like 1): involved in, IEA

GO term: anterograde axonal transport of neurotransmitter receptor complex
The directed movement of a neurotransmitter receptor complex along microtubules from the cell body toward the cell periphery in nerve cell axons.
Identifier: GO:0140231
Parent terms: is a receptor localization to synapse; is a neurotransmitter receptor transport; is a anterograde axonal protein transport
